# pyrimidine nucleotide import into mitochondrion

Organism: Caenorhabditis elegans
Source: Gene Ontology annotations
Aspect: biological process
Evidence codes: IBA biological aspect of ancestor

The process in which a pyrimidine nucleotide is transported across the mitochondrial inner membrane, into the mitochondrial matrix.

Genes annotated directly (1):
- T09F3.2 (uncharacterized protein): involved in, IBA

Identifier: GO:1990519
Synonyms: mitochondrial pyrimidine nucleotide import
Parent terms: is a pyrimidine nucleotide transport; is a pyrimidine-containing compound transmembrane transport; is a nucleotide transmembrane transport
